Organism: Canis lupus familiaris
Source: miRDB v6.0
Method: targets predicted by MirTarget, scored from 50 to 100; a score above 80 is most likely real

Predicted targets, score 80 to 90 (35):
- ANKRD17 (ankyrin repeat domain 17)
- ANO6 (anoctamin 6)
- ATAD1 (ATPase family AAA domain containing 1)
- ATOSA (atos homolog A)
- ATP8B4 (ATPase phospholipid transporting 8B4 (putative))
- BZW2 (basic leucine zipper and W2 domains 2)
- CCDC51 (coiled-coil domain containing 51)
- CCNT2 (cyclin T2)
- CFAP20 (cilia and flagella associated protein 20)
- CNGA1 (cyclic nucleotide gated channel subunit alpha 1)
- DOCK9 (dedicator of cytokinesis 9)
- EMR4 (EGF-like module containing, mucin-like, hormone receptor-like sequence 4)
- FNBP1L (formin binding protein 1 like)
- GORAB (golgin, RAB6 interacting)
- GPR180 (G protein-coupled receptor 180)
- MAN1A2 (mannosidase alpha class 1A member 2)
- MBNL1 (muscleblind like splicing regulator 1)
- MGAT2 (alpha-1,6-mannosyl-glycoprotein 2-beta-N-acetylglucosaminyltransferase)
- PABIR2 (PABIR family member 2)
- PAFAH2 (platelet activating factor acetylhydrolase 2)
- PAH (phenylalanine hydroxylase)
- PGAM5 (PGAM family member 5, mitochondrial serine/threonine protein phosphatase)
- PLEKHH2 (pleckstrin homology, MyTH4 and FERM domain containing H2)
- PRKCI (protein kinase C iota)
- PSMD10 (proteasome 26S subunit, non-ATPase 10)
- PWWP3B (PWWP domain containing 3B)
- SLC19A2 (solute carrier family 19 member 2)
- SYT5 (synaptotagmin 5)
- THNSL1 (threonine synthase like 1)
- TM4SF18 (transmembrane 4 L six family member 18)
- TMEFF2 (transmembrane protein with EGF like and two follistatin like domains 2)
- TMEM231 (transmembrane protein 231)
- WASHC4 (WASH complex subunit 4)
- ZUP1 (zinc finger containing ubiquitin peptidase 1)
- ZZZ3 (zinc finger ZZ-type containing 3)

Predicted targets, score 90 to 100 (8):
- ANKRD12 (ankyrin repeat domain 12)
- CLYBL (citramalyl-CoA lyase)
- EDIL3 (EGF like repeats and discoidin domains 3)
- EML4 (EMAP like 4)
- GRAMD2B (GRAM domain containing 2B)
- PTS (6-pyruvoyltetrahydropterin synthase)
- SDHC (succinate dehydrogenase complex subunit C)
- TRAT1 (T cell receptor associated transmembrane adaptor 1)

Transcript models since retired from RefSeq, score 80 or more (85):
- XM_005615636
- XM_005616176
- XM_005617772
- XM_005618099
- XM_005618100
- XM_005618102
- XM_005618104
- XM_005618105
- XM_005618106
- XM_005618107
- XM_005618108
- XM_005620673
- XM_005621901
- XM_005622029
- XM_005623081
- XM_005627971
- XM_005630334
- XM_005630335
- XM_005632346
- XM_005634577
- XM_005634579
- XM_005634581
- XM_005634582
- XM_005634583
- XM_005634584
- XM_005634585
- XM_005634586
- XM_005637569
- XM_005638423
- XM_005638426
- XM_005640932
- XM_005641628
- XM_005641629
- XM_014106301
- XM_014106302
- XM_014106303
- XM_014106304
- XM_014106305
- XM_014106306
- XM_014106307
- XM_014106308
- XM_014106309
- XM_014106310
- XM_014106311
- XM_014106312
- XM_014106314
- XM_014106315
- XM_014106546
- XM_014108868
- XM_014108914
- XM_014108915
- XM_014108916
- XM_014108917
- XM_014108918
- XM_014109497
- XM_014109574
- XM_014110437
- XM_014110577
- XM_014110850
- XM_014111790
- XM_014112208
- XM_014115208
- XM_014115595
- XM_014115679
- XM_014117392
- XM_014117449
- XM_014117499
- XM_014117500
- XM_014117688
- XM_014118511
- XM_014118652
- XM_014120446
- XM_014120447
- XM_014120448
- XM_014120449
- XM_014121679
- XM_014121755
- XM_014122342
- XM_535893
- XM_543942
- XM_544702
- XM_844638
- XM_848014
- XM_854453
- XM_861130

microRNA: cfa-miR-496
